Organism: Homo sapiens
Source: Harmonizome dataset DGIdb Drug Targets 2026
Set type: drug
Association: protein-drug associations by data aggregation and curation
Measurement: association by data aggregation

Genes (9):
HMOX2 IGF2 PTGER4 NR3C1 ANXA1 ACHE PRL NFE2L2 AR

Gene list: BETAMETHASONE
A glucocorticoid that has formula C22H29FO5. (Chemical Entities of Biological Interest Ontology, CHEBI_3077)
Link: https://dgidb.org/results?searchType=drug&searchTerms=BETAMETHASONE
